Organism: Homo sapiens
Source: CellMarker 2.0
Tissue: Brain
Condition: normal

Marker genes (5):
- DCX (doublecortin): experiment (PMID 30581079)
- NEFM (neurofilament medium chain): experiment (PMID 30581079)
- P2RX3 (purinergic receptor P2X 3): experiment (PMID 30581079)
- Peripherin: experiment (PMID 30581079)
- POU4F1 (POU class 4 homeobox 1): experiment (PMID 30581079)

Cell type: Sensory neuron, Brain
Cell Ontology: CL:0000101
Papers: Identification of Embryonic Neural Plate Border Stem Cells and Their Generation by Direct Reprogramming from Adult Human Blood Cells. Cell stem cell 2019 (PMID 30581079)
